ESRRB (estrogen related receptor beta)
Homo sapiens, ChEA3 tissue library, liver

Content: genes co-expressed with the factor in samples of this tissue

Co-expressed genes (300):
HNRNPA1P40, CMAHP, BPIFB3, PTCRA, MPIG6B, PLEKHA8P1, CMTM5, TRBV7-5, TNNC2, LY6G6F, VN1R110P, RP11-142C4.5, C12orf76, RP3-370M22.8, TMEM40, TREML1, CD226, PTP4A2P2, CCL5, TRBV5-4, ARMC3, P2RY12, GUCY1B1, ALOX12, PTGES3L,
ANKRD55, PF4, ACCSL, GP9, ITGA2B, LIMS1, SCGB1C2, F13A1, SELP, OR2B2, GP5, GP1BA, GP6, BEND2, RP11-1180F24.1, RP11-179A10.2, ACRBP, TUBB1, RP11-628J14.1, PF4V1, GNG8, RP11-578F21.9, RSPH14, AC007906.1, TM6SF1,
CLK3P2, AP000705.8, TRPC2, GRAP2, TLR5, OR2B6, RARRES2P4, DDX11L2, PPBPP2, MED12L, RP11-550F7.1, ATL1, SPX, NRGN, CXCR2P1, MARCKSL1P2, DNM3, RGS10, TRAPPC3L, METTL21EP, LY6G5C, PDE6H, RP11-578C11.2, RGS6, CFAP161,
PIP4P2, ZNF185, TPTEP1, GPR55, CPNE5, NT5C3AP1, MAX, ENKUR, MARCHF2, GNG11, TUBA8, BANK1, CAVIN2, AF146191.1, TRBV7-2, AKAP19, GP1BB, H2AC6, WHAMMP2, CTD-3214H19.16, RNF212B, H1-6, SVIP, E2F6P4, LGALS12,
GLYATL1P2, TP53TG3D, INKA1, DAMA-236L13.19, GLYATL1P1, LY6G6D, MPL, SLC18A2, FKBP1C, RAB37, ZNF365, ZNF271P, PIP4K2A, ELOVL7, RPL23AP37, CATSPER1, PCP2, RP11-142C4.4, DDX11L1, FAM81B, KCNRG, DYTN, PXT1, CCDC175, KCNA3,
HACD4, RRM2P3, AC097711.1, AP003068.18, LSMEM1, MFSD1, ASS1P1, ACSBG1, LOXHD1, MORC1, RP1-34B20.4, DNAH12, TRBV7-3, JSRP1, PRR29, P2RX1, NAT8B, PRKAR2B, CPNE4, MLH3, EFHC2, PRUNE1, TRBV7-4, TLK1, RP11-420K14.3,
SLA2, NT5C3A, RP11-324H7.1, RD3L, SH3BGRL, DAPP1, PSTPIP2, SCGB1C1, SH3BGRL2, TMEM91, LANCL3, FAM30C, MAP3K7CL, CCT6A2P, PCDHGA10, TPT1P4, TMC1, PLAAT1, GNAZ, RP11-349N19.2, RGS18, TRBV28, STON2, ESAM, NCBP2L,
SKAP2, MMD, FRMD3, TEX9, AGBL5, SV2C, CYP2F2P, NIPSNAP3B, WHAMMP3, GRM6, SNAP23, DDX11L9, GPX1P2, STMP1, MTURN, GLYATL2, UBXN11, TRPC6, LY6G6E, CYP2F1, PPBP, SLC6A4, FTH1P20, SCFD2, CETN4P,
LMOD3, SLC8A3, PTGS1, ITGB3, CCT6A3P, PTPN18, AQP10, TREML3P, CHRNA2, ZNF438, XIRP2, DRC7, TRAPPC2, GLA, KIF2A, ARHGAP18, DGKG, OR2L13, ROPN1L, ARHGEF9, SEC14L5, CRBN, AL356053.1, FYB1, RPL23AP7,
WFDC3, GSTA6P, ANKRD30B, INKA2, SNN, RP11-421K23.1, ARPC1B, PCNP, CAPN11, SLFN14, TTC33, LDLRAP1, DLEU1, GPSM3, TRAPPC1, AC112198.1, NEXN, IL25, GGTA1P, OST4, CASP5, CARD16, ZGLP1, LGALSL, MYZAP,
CARD19, PRTFDC1, SMIM5, MBNL1, RP11-798K23.5, TBPL1, TMSB15A, H3P36, ARHGAP6, MIR1199, KIF28P, RUFY1, CA5AP1, RP11-420K14.2, MINDY1, RAB33A, BEX3, DDX11L10, FAM30B, THEM5, ZFAND1, CABP5, EGF, PGBD4P1, DDX11L8,
TMEM140, PELI2, NDUFAF4P3, KLHL6, ZNF876P, TP53TG3C, ERV3-1, TXNL4B, DDX11L16, AP1S2, PVALB, UIMC1, AC006509.7, ENPP7P10, RP11-1217F2.9, VEPH1, TNFSF4, CCNYL2, RAP2B, GSTM5, RP3-399J4.1, SRSF8, C6orf62, FTH1P7, AC093616.4
